frontonasal dysplasia 3
Homo sapiens, Alliance of Genome Resources disease annotations

A frontonasal dysplasia that has material basis in homozygous mutation in the ALX1 gene on chromosome 12q21.

Identifier: DOID:0081047
Synonyms: ALX1-RELATED CONDITION; FND3; FRONTONASAL DYSPLASIA - SEVERE MICROPHTHALMIA - SEVERE FACIAL CLEFTING SYNDROME
Parent terms: is a autosomal recessive disease; is a frontonasal dysplasia; is a intellectual disability; is a microphthalmia; is a cleft palate; is a Hypertelorism
Evidence codes: IAGP association of genotype and phenotype; IEA electronic annotation

Associated genes (1):
- ALX1 (ALX homeobox 1): implicated via orthology, IEA based on Alx1 (Mmu), alx1 (Dre) | implicated, IAGP
